Abnormality of position of teeth
Homo sapiens, Enrichr library DisGeNET

Set type: genes associated with a disease
Resource: https://www.disgenet.org

Genes (14):
ADAMTS10 ANKH BCOR FBN1 FLNA LAS1L LBR MAP3K7 PTH1R RAB3GAP1 RAB3GAP2 SMCHD1 TCF4 XRCC4
